# PMC9528698-NIHMS1835045-supplement-Supp Table 28 2.Xlsx-Control TTN-Gene TTN

Organism: Homo sapiens
Source: Enrichr library Rummagene kinases
Set type: gene sets mined from supplementary tables of open-access papers
Resource: https://rummagene.com/

Genes (30):
ADAMTS9 AGBL5 CCL2 CFD CNBD1 COXFA4L2 GRXCR2 GUCY1A1 GUCY1A2 HMBS IGFBP5 ITPRID1 KLF11 LBH LRP4 LTBR MEST MGST1 MT-ND3 NGF NPR3 PAPPA2 PDE7B PLA2G2A PRKAB1
REM1 RTN4RL2 SNCG SPRY1 STEAP4

Study: PMC9528698
